GO term: P-type calcium transporter activity
Species: Arabidopsis thaliana
Database: Gene Ontology annotations
Description: Enables the transfer of a solute or solutes from one side of a membrane to the other according to the reaction: ATP + H2O + Ca2+(in) = ADP + phosphate + Ca2+(out).
Identifier: GO:0005388
Synonyms: ATP-dependent calcium transmembrane transporter activity; calcium transmembrane transporter activity, phosphorylative mechanism; calcium transporting ATPase activity; calcium-transporting ATPase activity
Parent terms: is a calcium ion transmembrane transporter activity; is a P-type ion transporter activity; is a ATPase-coupled monoatomic cation transmembrane transporter activity
Aspect: molecular function
Evidence codes: IBA biological aspect of ancestor; IDA direct assay; IEA electronic annotation; IGI genetic interaction; IMP mutant phenotype; ISS sequence or structural similarity; TAS traceable author statement

Genes annotated directly (16):
- ACA1: enables, TAS PMID:9009223; IEA; IBA; ISS PMID:12805592; 1 more
- ACA10 (autoinhibited Ca(2+)-ATPase 10): enables, IEA; IBA; ISS PMID:10748247; ISS PMID:12805592
- ACA11 (autoinhibited Ca2+-ATPase 11): enables, IEA; IBA; ISS PMID:12805592
- ACA2: enables, IDA PMID:10631259; IEA; IBA; ISS PMID:12805592
- ACA4: enables, IEA; IBA; ISS PMID:12805592
- ACA7: enables, IEA; IBA; ISS PMID:12805592
- ACA8: enables, IDA PMID:14648121; IEA; IBA; ISS PMID:10748247; 1 more
- ACA9 (autoinhibited Ca(2+)-ATPase 9): enables, IDA PMID:15197266; IEA; IBA; ISS PMID:10748247; 1 more
- AT3G22910 (ATPase E1-E2 type family protein / haloacid dehalogenase-like hydrolase family protein): enables, IEA; IBA; ISS PMID:12805592
- AT3G63380 (ATPase E1-E2 type family protein / haloacid dehalogenase-like hydrolase family protein): enables, IEA; IBA; ISS PMID:12805592
- AT5G36290 (Uncharacterized protein family (UPF0016)): enables, IGI with SGD:S000003135 PMID:35993897
- AT5G53010 (calcium-transporting ATPase): enables, IBA
- ECA1 (ER-type Ca2+-ATPase 1): enables, IDA PMID:9238019; IGI with UniProtKB:P13586 PMID:9238019; IEA; IBA; 1 more
- ECA2 (ER-type Ca2+-ATPase 2): enables, IEA; IBA; ISS PMID:10433975; ISS PMID:12805592
- ECA3 (endoplasmic reticulum-type calcium-transporting ATPase 3): enables, IMP PMID:18567829; IEA; IBA; ISS PMID:10433975; 1 more
- ECA4 (endomembrane-type CA-ATPase 4): enables, IEA; IBA; ISS PMID:12805592
